Organism: Homo sapiens
Source: Enrichr library DisGeNET
Set type: genes associated with a disease
Resource: https://www.disgenet.org

Genes (22):
- AAR2 (AAR2 splicing factor)
- ADAR (adenosine deaminase RNA specific)
- AKT1 (AKT serine/threonine kinase 1)
- COL3A1 (collagen type III alpha 1 chain)
- COL5A1 (collagen type V alpha 1 chain)
- ELOVL4 (ELOVL fatty acid elongase 4)
- GJB2 (gap junction protein beta 2)
- GJB6 (gap junction protein beta 6)
- HLA-B (major histocompatibility complex, class I, B)
- HLA-DQB1 (major histocompatibility complex, class II, DQ beta 1)
- HLA-DRB1 (major histocompatibility complex, class II, DR beta 1)
- IKZF1 (IKAROS family zinc finger 1)
- KIT (KIT proto-oncogene, receptor tyrosine kinase)
- KLLN (killin, p53 regulated DNA replication inhibitor)
- PIK3CA (phosphatidylinositol-4,5-bisphosphate 3-kinase catalytic subunit alpha)
- PORCN (porcupine O-acyltransferase)
- PTEN (phosphatase and tensin homolog)
- SDHB (succinate dehydrogenase complex iron sulfur subunit B)
- SDHC (succinate dehydrogenase complex subunit C)
- SDHD (succinate dehydrogenase complex subunit D)
- SEC23B (SEC23 homolog B, COPII component)
- SNAI2 (snail family transcriptional repressor 2)

Gene list: Macule
